Organism: Homo sapiens
Source: Harmonizome dataset GeneRIF Biological Term Annotations
Set type: biological term
Association: gene-biological term associations from literature-supported statements describing functions of genes
Measurement: association by literature curation

Genes (153):
ABCB1, ACACA, ACACB, ACE, ACE2, ACP5, ACTN3, ADIPOQ, ADIPOR1, ADRA2B, ADRB2, ADRB3, AGT, AKT1, ANKRD6, ANO5, APOA1, APOB, APOE, APP, AQP7, AR, ATP1A1, ATP1A2, ATP1A3,
ATP1B3, ATP2A1, ATP2A2, BDKRB2, BDNF, BMP2, CACNA1C, CAMK2A, CASP9, CD14, CD28, CD36, CD4, CETP, CHRM2, CKBE, CKMT2, CNTF, COMT, COX4I1, CPT2, CRP, CS, CYBA, CYP2D6,
DES, DLL1, DMD, DRD1, EDN1, EEF2, EPAS1, FABP4, FBXO32, FCGR3A, FGF2, FHL1, FNDC5, FOXO1, FST, GDF5, GH1, GHRL, GNAS, GRK2, HAMP, HIF1A, HSPA4, ICAM1, IGF1,
IGFBP1, IGFBP3, IL10, IL15, IL15RA, IL2RA, IL6, INS, INSIG2, KCNN4, LDHA, LEP, LEPR, LPA, LPL, LTF, MLYCD, MSTN, MTOR, NDUFB6, NOS1, NOS3, NOTCH1, NOTCH3, NPPB,
NPPC, NR3C1, NRF1, OGA, OGG1, OGT, PDGFB, PLA2G7, PLIN2, PLIN3, PLIN5, POMC, PON1, PPARA, PPARGC1A, PPARGC1B, PPP3R1, PRKAA1, PRKAA2, PYY, RETN, RETNLB, RPS6KB1, S100B, SEPTIN9,
SERPINA12, SERPINE1, SHBG, SLC16A1, SLC16A4, SLC25A4, SLC2A4, SLC6A3, SLC9A1, SOCS3, TBC1D4, TFB1M, TFB2M, TFRC, TGFB1, TNF, TNFRSF11B, TNFRSF1A, TNFRSF1B, TNFSF11, TNNT2, TRIM63, TTN, UCP3, VCAM1,
VDR, VEGFA, WFIKKN2

Gene set: training
